microRNA set: RALGDS
Species: Homo sapiens
Database: miEAA, NPInter mature

microRNAs (4):
hsa-miR-183-3p, hsa-miR-186-3p, hsa-miR-374a-3p, hsa-miR-615-3p
